Relations of Homo sapiens PDSS2 in MSigDB transcription factor motif sets, through Pathway Commons

PDSS2 has its expression controlled by RUNX1; YY1.